heme oxygenase (decyclizing) activity
Danio rerio, Gene Ontology annotations

Catalysis of the reaction: heme b + 3 O2 + 3 reduced [NADPH-hemoprotein reductase] = biliverdin + CO + Fe2+ + H+ + 3 H2O + 3 oxidized [NADPH-hemoprotein reductase].

Identifier: GO:0004392
Synonyms: haem oxygenase (decyclizing) activity
Parent terms: is a oxidoreductase activity, acting on paired donors, with incorporation or reduction of molecular oxygen, reduced flavin or flavoprotein as one donor, and incorporation of one atom of oxygen
Aspect: molecular function
Evidence codes: IBA biological aspect of ancestor; IEA electronic annotation; IMP mutant phenotype

Genes annotated directly (3):
- hmox1a (heme oxygenase 1a): enables, IMP PMID:26994186; IEA; IBA
- hmox1b (heme oxygenase 1b): enables, IEA
- hmox2b (heme oxygenase 2b): enables, IEA; IBA
